Organism: Drosophila melanogaster
Source: FlyEnrichr library GO Biological Process GeneRIF
Set type: genes linked to the term through PubMed papers that mention both

Genes (11):
- 192347
- Atg17 (Autophagy-related 17)
- Lrrk (Leucine-rich repeat kinase)
- Mitf (mitf)
- mys (myospheroid)
- N (Notch)
- Snap29 (Synaptosomal-associated protein 29kDa)
- Vps13 (Vacuolar protein sorting 13)
- Vps2 (Vacuolar protein sorting 2)
- Vps35 (Vacuolar protein sorting 35)
- wash (washout)

Gene set: vacuolar transport (GO:0007034)
